linoleate 13S-lipoxygenase activity
Canis lupus familiaris, Gene Ontology annotations

Catalysis of the reaction: linoleate + O2 = (9Z,11E)-(13S)-13-hydroperoxyoctadeca-9,11-dienoate.

Identifier: GO:0016165
Parent terms: is a oxidoreductase activity, acting on single donors with incorporation of molecular oxygen, incorporation of two atoms of oxygen
Aspect: molecular function
Evidence codes: IBA biological aspect of ancestor; IEA electronic annotation

Genes annotated directly (3):
- ALOX12 (arachidonate 12-lipoxygenase, 12S type): enables, IEA; IBA
- ALOX15 (arachidonate 15-lipoxygenase): enables, IEA; IBA
- LOC119871841 (polyunsaturated fatty acid (12S)/(13S)-lipoxygenase, epidermal-type-like): enables, IBA; IEA

Genes annotated directly: enables, IEA (4):
ALOXE3, ALOX5, ALOX12B, ALOX15B
